osteogenesis imperfecta type 1
Mus musculus, Rat Genome Database disease ontology annotations

An osteogenesis imperfecta that is characterized by bone fragility and blue sclerae and has material basis in dominantly inherited mutations in the COL1A1 gene on chromosome 17q21.33 or the COL1A2 gene on chromosome 7q21.3.

Identifier: DOID:0110334
Synonyms: OI1; OI type I; osteogenesis imperfecta, COL1A2-related; osteogenesis imperfecta tarda; osteogenesis imperfecta, type 1A; osteogenesis imperfecta type 1, mild
Parent terms: is a autosomal dominant disease; is a osteogenesis imperfecta; is a dentinogenesis imperfecta
Evidence codes: IAGP association of genotype and phenotype; ISO sequence orthology

Genes annotated directly (4):
- Col1a1 (collagen, type I, alpha 1): IAGP from MouseDO; ISO from OMIM; ISO from ClinVar PMID:10408781; 8 more
- Col1a2 (collagen, type I, alpha 2): ISO from ClinVar PMID:10027910
- Ryr1 (ryanodine receptor 1, skeletal muscle): ISO from ClinVar PMID:16199547
- Pten (phosphatase and tensin homolog): ISO from ClinVar PMID:10866302
